PRDM13 (PR/SET domain 13)
Homo sapiens, ChEA3 tissue library, adipose

Content: genes co-expressed with the factor in samples of this tissue

Co-expressed genes (300):
NKX2-4 CT45A10 MAGEA3 RP11-402P6.12 VENTXP5 MAGEA12 PASD1 PRAME IGHVII-44-2 CSAG1 HOMER2P1 MAGEC2 MCIDAS TUFMP1 GAGE12F GAGE12G FAM133A MAGEA10 MAGEA6 CSAG2 MAGEA11 MAGEA1 TYRP1 LHX1 MRPL45P1
IGHV7-40 CYP2S1 GAGE12C GAGE12D DSCR4 CSAG4 CD44 PAGE1 IGHVII-33-1 SAGE1 FOXR2 CT45A5 GAGE2A MAGEA2 CT83 TSPY5P CTD-2134P3.2 NR1H4 TPTE EEF1A2 CT45A1 GAGE2E GAGE13 CT45A3 MAGEC1
MAGEA2B KRT81 RP11-215A19.2 NKX2-6 RP11-570J4.1 HS6ST3 MEIOB SLC27A6 TP53TG3C FAM8A2P ENPP7 DSCR8 TRPA1 FBXL21P NPBWR1 CH17-53B9.2 CYP26A1 GAGE12J HTR7 AC133551.1 COLEC10 KRT86 EN2 IGHVIII-38-1 DNER
NEFH SPANXD MGAT5B RP11-167P23.2 CIMIP2C PIEZO2 TMEM82 SSX6P GAGE1 RP11-341D18.2 DRD2 DLK1 NLRP4 RP11-408E5.4 STRA6 TAS2R38 RP11-114H23.3 COX6CP13 ETV4 CFHR4 MDK SPANXA1 SPANXA2 NF1P10 DGAT2L7P
TEX13C TOX2 SPANXB1 CH17-60O17.1 RXFP3 L1CAM IGHV3-47 SLC25A24P2 CACNG6 PKM PLEKHG4B BAGE5 NPTX1 TFAP2A GBX1 AC103563.4 CXorf49 CXorf49B MAGEA5P PPM1E SPANXC GAPDHP14 UGT3A2 RP1-273G13.2 NEUROG2
ABCC4 AC103563.3 ITGA2 C1QL1 GTSF1 LYPD6B KRT8P7 IGHV3-38 TDRD9 RP11-540B6.3 TNFSF11 ITGA3 AC005336.5 IGHV3-41 GDF1 TGM2 ACY3 RP11-811I15.1 RP11-462H3.2 CELSR1 STMN3 XAGE1A CCNJL CACNG7 HTR2C
GABRA2 IGHV3-36 ARL14EPL OR52E6 TUBA3C GAGE10 NOX3 HYOU1 HSPA5 OSMR NXF2 HS6ST2 RP11-313M3.1 CLPSL2 FZD9 RHOBTB3 SEPTIN4 NPY SYNGR3 LZTS1 CT47A7 BAGE2 DLL3 CFAP77 CT45A8
DUX4L35 NFYAP1 RPS6P8 ADGRE1 RAC1P9 CEACAM18 MAP3K9 RP11-540B6.2 HOXD13 AP003385.2 SSX9P FTLP12 AC103563.2 ESX1 HPS3 CSAG3 FAM169A C4B_2 HSPA9 ENO1 AHCYP8 CT45A9 RP11-411G2.1 GABRA3 ZIC2
NBPF6 SSU72P1 C1QL4 PDZD4 ASNSP1 HSP90AB1 PDIA4 SEL1L3 CH17-60O17.11 IGHVII-44-2D ADRA1D IGSF3 ALX4 LL0XNC01-116E7.4 RP3-407E4.4 B3GNT3 F12 MED15P6 IL6ST TP53TG3F OOEP KRT8P30 AC005102.1 DLK2 HERC2P10
FLNA SNRPCP14 GRAMD4P4 BPIFA2 KCNH3 DEPDC1B TEX19 CAMK1G CTBP2P1 MAP7D2 PRNP BAZ1B HPCAL1 GTF2IP6 MED15P1 AB019438.66 IGHV3-33-2 TUBB HOXC13 APOBEC3F OR51B4 CBX2 RP11-402P6.13 GBX2 CTD-3187F8.12
QRFPR CNNM1 RMI2 SLC45A2 RP11-589M2.1 CCNB1 CDC25C GAGE12H RP11-370I10.4 TERT CCNO EPOP TDGP1 ANKRD63 SFRP1 KIF20A NBPF4 CERS1 VAT1L CT55 CCNA1 RP11-34H11.3 KRT18P58 RNF212 CGB3
RP11-810K23.7 ZNF280A RPRML TEX15 DNAAF3 POTEA KCNS1 RNASEH1P1 DUSP9 GINS1 GALNT9 RNF24 VANGL2 IPO5 APOBEC3B TFAMP1 IGLON5 CCT5 NSUN2 CHGB SCG2 ENTPD8 TM9SF2 HCN2 CACNG4
